cleavage in ITS2 between 5.8S rRNA and LSU-rRNA of tricistronic rRNA transcript (SSU-rRNA, 5.8S rRNA, LSU-rRNA)
Arabidopsis thaliana, Gene Ontology annotations

Endonucleolytic cleavage within ITS2 between the 5.8S rRNA and the LSU-rRNA of an rRNA molecule originally produced as a tricistronic rRNA transcript that contained the Small SubUnit (SSU) rRNA, the 5.8S rRNA, and the Large SubUnit (LSU) rRNA, in that order, from 5' to 3' along the primary transcript.

Identifier: GO:0000448
Synonyms: cleavage in ITS2 of tricistronic rRNA transcript to separate 5.8S and LSU rRNAs (SSU-rRNA, 5.8S rRNA, LSU-rRNA)
Parent terms: is a endonucleolytic cleavage of tricistronic rRNA transcript (SSU-rRNA, 5.8S rRNA, LSU-rRNA); part of maturation of LSU-rRNA from tricistronic rRNA transcript (SSU-rRNA, 5.8S rRNA, LSU-rRNA); part of maturation of 5.8S rRNA from tricistronic rRNA transcript (SSU-rRNA, 5.8S rRNA, LSU-rRNA)
Aspect: biological process
Evidence codes: IBA biological aspect of ancestor

Genes annotated directly: involved in, IBA (4):
AT1G15250, AT1G52300, AT3G16080, AT5G11010
